Organism: Homo sapiens
Source: Harmonizome dataset GO Cellular Component Annotations 2025
Set type: cellular component
Association: gene-cellular component associations from curated gene annotations
Measurement: association by literature curation

Genes (32):
- VRK1 (VRK serine/threonine kinase 1)
- LPCAT2 (lysophosphatidylcholine acyltransferase 2)
- MGAT4A (alpha-1,3-mannosyl-glycoprotein 4-beta-N-acetylglucosaminyltransferase A)
- GOLGB1 (golgin B1)
- RAB30 (RAB30, member RAS oncogene family)
- GOLPH3L (golgi phosphoprotein 3 like)
- OCRL (OCRL inositol polyphosphate-5-phosphatase)
- RAB27B (RAB27B, member RAS oncogene family)
- AKAP9 (A-kinase anchoring protein 9)
- CLN3 (CLN3 lysosomal/endosomal transmembrane protein, battenin)
- SORL1 (sortilin related receptor 1)
- USO1 (USO1 vesicle transport factor)
- GCNT1 (glucosaminyl (N-acetyl) transferase 1)
- GOLGA8B (golgin A8 family member B)
- RAB34 (RAB34, member RAS oncogene family)
- ZFYVE1 (zinc finger FYVE-type containing 1)
- TRAPPC4 (trafficking protein particle complex subunit 4)
- MGAT4B (alpha-1,3-mannosyl-glycoprotein 4-beta-N-acetylglucosaminyltransferase B)
- NSF (N-ethylmaleimide sensitive factor, vesicle fusing ATPase)
- LYSET (lysosomal enzyme trafficking factor)
- GALNT2 (polypeptide N-acetylgalactosaminyltransferase 2)
- MGAT4D (MGAT4 family member D)
- GOLPH3 (golgi phosphoprotein 3)
- TMBIM4 (transmembrane BAX inhibitor motif containing 4)
- RAB14 (RAB14, member RAS oncogene family)
- GGTA1 (glycoprotein alpha-galactosyltransferase 1 (inactive))
- MARCHF4 (membrane associated ring-CH-type finger 4)
- PLK3 (polo like kinase 3)
- MARCHF9 (membrane associated ring-CH-type finger 9)
- COG2 (component of oligomeric golgi complex 2)
- STX16 (syntaxin 16)
- GOLGA7 (golgin A7)

Set: Golgi stack
The set of thin, flattened membrane-bounded compartments, called cisternae, that form the central portion of the Golgi complex. The stack usually comprises cis, medial, and trans cisternae; the cis- and trans-Golgi networks are not considered part of the stack. (Gene Ontology, GO_0005795)
Link: http://amigo.geneontology.org/amigo/term/GO:0005795
